# carbohydrate catabolic process

Organism: Mus musculus
Source: Gene Ontology annotations
Aspect: biological process
Evidence codes: IEA electronic annotation; ISO sequence orthology; ISS sequence or structural similarity

The chemical reactions and pathways resulting in the breakdown of carbohydrates, any of a group of organic compounds based of the general formula Cx(H2O)y.

Genes annotated directly (4):
- Amy2a5 (amylase 2a5): involved in, ISS
- Ctbs (chitobiase): involved in, IEA; ISO
- Naga (N-acetyl galactosaminidase, alpha): involved in, ISS; IEA; ISO
- Khk (ketohexokinase): involved in, IEA

Further genes annotated to more specific terms (116):
Hexb, G6pc1, Col6a1, Pgk2, Tkfc, Hk1, Galm, Pgm2, Pfkm, Dhdh, Fabp1, Tpi1, Atg2a, Aldh1a7, Xpo4, Adrb1, Wipi1, Lipa, Glb1, Hk3, Gm1110, Mfsd8, Pfkfb3, Glb1l3, Glb1l2,
Phka1, Neu3, Agl, Gapdh, Gapdhrt, Rasl2-9, Bpgm, Phkb, Gpd2, Bcl2l13, Glyctk, Pygb, Rbks, Wdr45b, Gk2, Foxk1, Phkg2, Aldoart2, Aldoc, Mgat1, Gk5, Gale, Gm2a, Fkrp, Hsd17b14,
Gck, Sirt6, Galt, Wdr45, Hk2, Aldoa, Lct, Eno4, Lrp5, Bad, Enpp1, Aldob, Eno3, Ep300, Neu2, Hkdc1, Sord, Pgk1, Gpi1, Pfkfb4, Man2b2, Pgam1, Gaa, Pfkl, Pfkfb1,
Eno1, Galk1, Gapdhs, Gk, Pgam2, Atg3, Gabarapl1, Neu1, Pkm, Adpgk, Atg12, Ran, Ucp2, Glb1l, Adcy10, Pygl, Hspa12a, Sis, Pfkfb2, Atg2b, Phkg1, Aldh1a1, Pklr, Nudt5, Stbd1,
Pygm, Gpr87, Pfkp, Gapdhrt2, Mgam, Neu4, Man2c1, Rb1cc1, Yap1, Pgm1, Mttp, Wipi2, Treh, Eno2, Mpi, Foxk2

Identifier: GO:0016052
Synonyms: carbohydrate breakdown; carbohydrate catabolism; carbohydrate degradation; catabolic carbohydrate metabolic process; catabolic carbohydrate metabolism
Parent terms: is a carbohydrate metabolic process; is a catabolic process
Child terms with annotated genes: polysaccharide catabolic process (26); glycolytic process (59); oligosaccharide catabolic process (13); alditol catabolic process (6); monosaccharide catabolic process (51)
